Relations of Homo sapiens MTCH2 in MSigDB transcription factor motif sets, through Pathway Commons

MTCH2 has its expression controlled by ARNT; ESRRA; GTF3A; LMO2; MAX; MYB; MYC; NF1; NRF1; SF1; SP1; SREBF1.